microRNA set: Leishmaniasis
Species: Homo sapiens
Database: miEAA, KEGG mature

microRNAs (985):
hsa-miR-214-5p, hsa-miR-7-2-3p, hsa-miR-6817-3p, hsa-miR-4458, hsa-miR-4770, hsa-miR-550a-3p, hsa-miR-4438, hsa-miR-3672, hsa-miR-519d-3p, hsa-miR-155-3p, hsa-miR-188-3p, hsa-miR-1224-3p, hsa-miR-511-5p, hsa-miR-4284, hsa-miR-143-3p, hsa-miR-7106-5p, hsa-miR-5685, hsa-miR-544b, hsa-miR-4768-3p, hsa-miR-3183, hsa-miR-616-3p, hsa-miR-6788-5p, hsa-miR-1468-3p, hsa-miR-6825-5p, hsa-miR-508-3p,
hsa-miR-302a-3p, hsa-miR-6780a-5p, hsa-miR-3125, hsa-miR-548as-3p, hsa-miR-488-5p, hsa-miR-6862-5p, hsa-miR-4755-5p, hsa-miR-520e-3p, hsa-miR-4715-3p, hsa-miR-487a-3p, hsa-miR-185-5p, hsa-miR-1260a, hsa-miR-6808-5p, hsa-miR-6756-3p, hsa-miR-4446-5p, hsa-miR-181d-5p, hsa-miR-515-5p, hsa-miR-135a-5p, hsa-miR-4772-3p, hsa-miR-6795-5p, hsa-miR-4496, hsa-miR-4731-3p, hsa-miR-744-5p, hsa-miR-6755-5p, hsa-miR-6780a-3p,
hsa-miR-4668-5p, hsa-miR-574-3p, hsa-miR-1289, hsa-let-7e-5p, hsa-miR-101-3p, hsa-miR-4537, hsa-miR-5009-5p, hsa-miR-155-5p, hsa-miR-3650, hsa-miR-92a-2-5p, hsa-miR-6779-5p, hsa-miR-195-5p, hsa-miR-4483, hsa-miR-3914, hsa-miR-8073, hsa-miR-937-5p, hsa-miR-1268a, hsa-miR-3691-5p, hsa-miR-378e, hsa-miR-215-5p, hsa-miR-4472, hsa-miR-6729-3p, hsa-miR-372-3p, hsa-miR-6504-3p, hsa-miR-4645-5p,
hsa-miR-7109-5p, hsa-miR-4735-5p, hsa-miR-370-3p, hsa-miR-502-5p, hsa-miR-1207-5p, hsa-miR-7113-3p, hsa-miR-548at-5p, hsa-miR-6858-5p, hsa-miR-3689a-3p, hsa-miR-367-5p, hsa-miR-3680-5p, hsa-miR-4763-3p, hsa-miR-194-5p, hsa-miR-548e-5p, hsa-miR-3622b-5p, hsa-miR-6795-3p, hsa-miR-7703, hsa-miR-599, hsa-miR-4482-3p, hsa-miR-6516-5p, hsa-miR-221-5p, hsa-miR-3689c, hsa-miR-137-3p, hsa-miR-3692-3p, hsa-miR-890,
hsa-miR-92a-3p, hsa-miR-6715b-3p, hsa-miR-1321, hsa-miR-1293, hsa-miR-658, hsa-miR-203b-3p, hsa-miR-1224-5p, hsa-miR-4720-3p, hsa-miR-199b-3p, hsa-miR-1276, hsa-miR-187-3p, hsa-miR-5589-5p, hsa-miR-5088-5p, hsa-miR-3916, hsa-miR-6884-5p, hsa-miR-646, hsa-miR-130a-3p, hsa-miR-520a-3p, hsa-miR-2116-3p, hsa-miR-6872-3p, hsa-miR-450a-2-3p, hsa-miR-219b-3p, hsa-miR-663b, hsa-miR-3919, hsa-miR-323b-3p,
hsa-miR-875-5p, hsa-miR-451a, hsa-miR-552-3p, hsa-miR-4704-3p, hsa-miR-494-3p, hsa-miR-6722-3p, hsa-miR-146b-5p, hsa-miR-5591-5p, hsa-miR-7152-5p, hsa-miR-8082, hsa-miR-4709-3p, hsa-miR-149-3p, hsa-miR-9500, hsa-miR-4286, hsa-miR-545-3p, hsa-miR-1248, hsa-miR-6506-5p, hsa-miR-3151-3p, hsa-miR-128-3p, hsa-miR-591, hsa-miR-19b-1-5p, hsa-miR-6876-3p, hsa-miR-936, hsa-miR-6791-5p, hsa-miR-4712-3p,
hsa-miR-4329, hsa-miR-505-3p, hsa-miR-6761-5p, hsa-miR-3129-5p, hsa-miR-3605-5p, hsa-miR-4511, hsa-miR-513c-5p, hsa-miR-4297, hsa-miR-7110-3p, hsa-miR-665, hsa-miR-6740-3p, hsa-miR-216b-5p, hsa-miR-619-3p, hsa-miR-4643, hsa-miR-877-5p, hsa-miR-410-3p, hsa-miR-129-5p, hsa-miR-4300, hsa-miR-216b-3p, hsa-miR-3148, hsa-miR-1910-3p, hsa-miR-192-5p, hsa-miR-503-5p, hsa-miR-301b-3p, hsa-miR-6859-5p,
hsa-miR-141-5p, hsa-miR-6873-3p, hsa-miR-3941, hsa-miR-4430, hsa-miR-4510, hsa-miR-4294, hsa-miR-30e-5p, hsa-miR-548au-3p, hsa-miR-22-5p, hsa-miR-4773, hsa-miR-320b, hsa-miR-493-5p, hsa-miR-6766-5p, hsa-miR-4288, hsa-miR-9-3p, hsa-miR-4653-5p, hsa-miR-512-3p, hsa-miR-5000-3p, hsa-miR-6753-3p, hsa-miR-193b-3p, hsa-miR-378b, hsa-miR-34a-5p, hsa-miR-4521, hsa-miR-642a-5p, hsa-miR-548g-3p,
hsa-miR-4656, hsa-miR-3936, hsa-miR-4640-3p, hsa-miR-762, hsa-miR-4253, hsa-miR-93-3p, hsa-miR-302c-3p, hsa-miR-4455, hsa-miR-5001-3p, hsa-miR-5690, hsa-miR-6086, hsa-miR-548ah-5p, hsa-miR-513b-3p, hsa-miR-4697-3p, hsa-miR-6829-5p, hsa-miR-7856-5p, hsa-miR-449b-3p, hsa-miR-4434, hsa-miR-302e, hsa-miR-19b-2-5p, hsa-miR-483-3p, hsa-miR-3178, hsa-miR-3134, hsa-miR-548m, hsa-miR-887-5p,
hsa-miR-6745, hsa-miR-518a-5p, hsa-miR-409-3p, hsa-miR-6769b-5p, hsa-miR-8485, hsa-miR-589-5p, hsa-miR-532-5p, hsa-let-7b-5p, hsa-miR-4309, hsa-miR-4480, hsa-miR-3616-5p, hsa-miR-4486, hsa-miR-223-3p, hsa-miR-628-5p, hsa-miR-6499-3p, hsa-miR-6716-5p, hsa-miR-4786-5p, hsa-miR-181c-5p, hsa-miR-4738-3p, hsa-miR-125a-5p, hsa-miR-605-3p, hsa-miR-6778-3p, hsa-miR-183-3p, hsa-miR-186-5p, hsa-miR-140-3p,
hsa-miR-4735-3p, hsa-miR-4531, hsa-miR-30a-5p, hsa-miR-6810-5p, hsa-miR-6756-5p, hsa-miR-302b-3p, hsa-miR-558, hsa-miR-17-5p, hsa-miR-1260b, hsa-miR-607, hsa-miR-1915-3p, hsa-miR-5588-5p, hsa-miR-4436a, hsa-miR-149-5p, hsa-miR-4478, hsa-miR-6887-3p, hsa-miR-9-5p, hsa-miR-632, hsa-miR-150-5p, hsa-miR-4783-5p, hsa-miR-34b-3p, hsa-miR-940, hsa-miR-642b-5p, hsa-miR-3137, hsa-miR-4270,
hsa-miR-519b-3p, hsa-miR-548aw, hsa-miR-136-5p, hsa-let-7i-5p, hsa-miR-6127, hsa-miR-142-3p, hsa-miR-6757-3p, hsa-miR-6732-5p, hsa-miR-503-3p, hsa-miR-4703-3p, hsa-miR-4301, hsa-miR-3152-5p, hsa-miR-211-5p, hsa-miR-4796-3p, hsa-miR-222-5p, hsa-miR-8059, hsa-miR-3690, hsa-miR-4420, hsa-miR-181b-5p, hsa-miR-3157-5p, hsa-miR-623, hsa-miR-920, hsa-miR-5009-3p, hsa-miR-454-3p, hsa-miR-6831-5p,
hsa-miR-877-3p, hsa-miR-146a-5p, hsa-miR-708-5p, hsa-miR-378d, hsa-miR-4685-3p, hsa-miR-4652-5p, hsa-miR-324-5p, hsa-miR-3156-3p, hsa-miR-1296-5p, hsa-miR-3127-3p, hsa-miR-1295b-3p, hsa-miR-381-3p, hsa-miR-4423-5p, hsa-miR-6840-3p, hsa-miR-33a-5p, hsa-miR-300, hsa-miR-6085, hsa-miR-615-3p, hsa-miR-4524b-5p, hsa-miR-346, hsa-miR-19a-5p, hsa-miR-452-5p, hsa-miR-7973, hsa-miR-203b-5p, hsa-miR-29b-2-5p,
hsa-miR-585-3p, hsa-miR-524-5p, hsa-miR-301b-5p, hsa-miR-3689d, hsa-miR-4311, hsa-miR-6769a-5p, hsa-miR-30b-5p, hsa-miR-4753-3p, hsa-miR-520b-3p, hsa-miR-23b-5p, hsa-miR-765, hsa-miR-4639-5p, hsa-miR-652-3p, hsa-miR-579-3p, hsa-miR-3934-3p, hsa-miR-320a-3p, hsa-miR-339-5p, hsa-miR-629-3p, hsa-miR-330-5p, hsa-miR-19b-3p, hsa-miR-1343-5p, hsa-miR-4774-3p, hsa-miR-3661, hsa-miR-6764-5p, hsa-miR-4692,
hsa-miR-3161, hsa-miR-4705, hsa-miR-497-3p, hsa-miR-497-5p, hsa-miR-5581-5p, hsa-miR-4761-5p, hsa-miR-30c-1-3p, hsa-miR-939-3p, hsa-miR-1226-5p, hsa-miR-215-3p, hsa-miR-29a-3p, hsa-miR-4666a-5p, hsa-miR-4492, hsa-miR-6760-5p, hsa-miR-3940-3p, hsa-miR-205-5p, hsa-miR-6754-5p, hsa-miR-3689b-3p, hsa-miR-3074-5p, hsa-miR-142-5p, hsa-miR-1208, hsa-miR-1305, hsa-miR-2110, hsa-miR-146b-3p, hsa-miR-190a-3p,
hsa-miR-196b-5p, hsa-miR-6866-5p, hsa-miR-7851-3p, hsa-miR-455-3p, hsa-miR-4328, hsa-miR-4292, hsa-miR-4708-5p, hsa-miR-6763-5p, hsa-miR-6781-3p, hsa-miR-4514, hsa-miR-6783-5p, hsa-miR-6849-3p, hsa-miR-365b-5p, hsa-miR-211-3p, hsa-miR-93-5p, hsa-miR-125b-5p, hsa-miR-6832-3p, hsa-miR-25-3p, hsa-miR-4649-3p, hsa-miR-8057, hsa-miR-6816-3p, hsa-miR-3135b, hsa-miR-633, hsa-miR-4719, hsa-miR-526b-5p,
hsa-miR-98-5p, hsa-let-7a-5p, hsa-miR-1283, hsa-miR-603, hsa-miR-6857-5p, hsa-miR-130b-3p, hsa-miR-548c-3p, hsa-miR-7160-3p, hsa-miR-744-3p, hsa-miR-302d-3p, hsa-miR-6867-3p, hsa-miR-92a-1-5p, hsa-miR-143-5p, hsa-miR-4524b-3p, hsa-miR-510-3p, hsa-miR-6895-3p, hsa-miR-527, hsa-miR-6073, hsa-miR-3915, hsa-miR-18b-3p, hsa-miR-4649-5p, hsa-miR-144-3p, hsa-miR-212-3p, hsa-miR-5003-5p, hsa-miR-1247-3p,
hsa-miR-4452, hsa-miR-18b-5p, hsa-miR-664b-3p, hsa-miR-181b-2-3p, hsa-miR-4713-5p, hsa-miR-1255b-5p, hsa-miR-6514-5p, hsa-miR-3927-5p, hsa-miR-378f, hsa-miR-4675, hsa-miR-8063, hsa-miR-204-5p, hsa-miR-3928-3p, hsa-miR-221-3p, hsa-miR-6819-3p, hsa-miR-520a-5p, hsa-miR-3202, hsa-miR-935, hsa-miR-562, hsa-miR-6129, hsa-miR-8080, hsa-miR-6867-5p, hsa-miR-6786-3p, hsa-miR-4471, hsa-miR-4784,
hsa-miR-520c-3p, hsa-miR-526b-3p, hsa-miR-6512-3p, hsa-miR-6880-5p, hsa-miR-5186, hsa-miR-630, hsa-miR-3614-3p, hsa-miR-124-5p, hsa-miR-4308, hsa-miR-296-3p, hsa-miR-1910-5p, hsa-miR-4318, hsa-miR-2682-5p, hsa-let-7d-5p, hsa-miR-4638-5p, hsa-miR-146a-3p, hsa-miR-5187-5p, hsa-miR-6799-5p, hsa-miR-7844-5p, hsa-miR-3529-3p, hsa-miR-8081, hsa-miR-548v, hsa-miR-6088, hsa-miR-422a, hsa-miR-4639-3p,
hsa-miR-377-5p, hsa-miR-454-5p, hsa-miR-378a-3p, hsa-miR-4793-3p, hsa-miR-3652, hsa-miR-4691-3p, hsa-miR-485-5p, hsa-miR-548az-5p, hsa-miR-1304-3p, hsa-miR-520h, hsa-miR-6806-3p, hsa-miR-5007-5p, hsa-miR-543, hsa-miR-5197-3p, hsa-miR-10a-3p, hsa-miR-6887-5p, hsa-miR-1234-3p, hsa-miR-4522, hsa-miR-5697, hsa-miR-6818-3p, hsa-miR-6511a-3p, hsa-miR-7847-3p, hsa-miR-6889-3p, hsa-miR-4457, hsa-miR-191-5p,
hsa-miR-8083, hsa-let-7c-5p, hsa-miR-513b-5p, hsa-miR-6760-3p, hsa-miR-4680-5p, hsa-miR-4691-5p, hsa-miR-16-5p, hsa-miR-4530, hsa-miR-4726-3p, hsa-miR-5584-3p, hsa-miR-4723-3p, hsa-miR-4327, hsa-miR-6765-5p, hsa-miR-6759-3p, hsa-miR-1261, hsa-miR-4324, hsa-miR-770-5p, hsa-miR-8084, hsa-miR-3184-5p, hsa-miR-423-3p, hsa-miR-4659a-5p, hsa-miR-4512, hsa-miR-181b-3p, hsa-miR-769-5p, hsa-miR-301a-5p,
hsa-miR-1249-5p, hsa-miR-490-5p, hsa-miR-342-3p, hsa-miR-301a-3p, hsa-miR-373-3p, hsa-miR-1537-5p, hsa-miR-218-1-3p, hsa-miR-29b-3p, hsa-miR-1470, hsa-miR-887-3p, hsa-miR-4525, hsa-miR-4436b-5p, hsa-miR-573, hsa-miR-605-5p, hsa-miR-6878-5p, hsa-miR-4801, hsa-miR-548n, hsa-miR-766-3p, hsa-miR-4263, hsa-miR-4498, hsa-miR-3609, hsa-miR-584-5p, hsa-miR-1827, hsa-miR-6798-5p, hsa-miR-335-5p,
hsa-miR-6881-3p, hsa-miR-6885-3p, hsa-miR-3910, hsa-miR-6797-5p, hsa-miR-421, hsa-miR-6798-3p, hsa-miR-130b-5p, hsa-miR-4742-3p, hsa-miR-6074, hsa-miR-203a-3p, hsa-miR-7111-3p, hsa-miR-20b-3p, hsa-miR-199a-5p, hsa-miR-4761-3p, hsa-miR-1-3p, hsa-miR-589-3p, hsa-miR-4693-5p, hsa-miR-125a-3p, hsa-miR-222-3p, hsa-miR-6820-3p, hsa-miR-484, hsa-miR-5590-5p, hsa-miR-5590-3p, hsa-miR-127-5p, hsa-miR-520g-3p,
hsa-miR-3164, hsa-miR-6734-3p, hsa-miR-2276-5p, hsa-miR-26a-1-3p, hsa-miR-30b-3p, hsa-miR-145-5p, hsa-miR-374a-5p, hsa-miR-379-3p, hsa-miR-1292-3p, hsa-miR-4725-3p, hsa-miR-3614-5p, hsa-miR-491-5p, hsa-miR-6892-3p, hsa-miR-6869-5p, hsa-miR-4804-3p, hsa-miR-4662b, hsa-miR-3175, hsa-miR-5693, hsa-miR-7151-3p, hsa-miR-26a-2-3p, hsa-miR-550b-2-5p, hsa-miR-193a-3p, hsa-miR-4432, hsa-miR-122-5p, hsa-miR-483-5p,
hsa-miR-4778-3p, hsa-miR-154-3p, hsa-miR-1227-3p, hsa-miR-4516, hsa-miR-8058, hsa-miR-1292-5p, hsa-miR-371b-3p, hsa-miR-100-5p, hsa-miR-6791-3p, hsa-miR-6133, hsa-miR-4659b-5p, hsa-miR-6808-3p, hsa-miR-6891-5p, hsa-miR-4798-3p, hsa-miR-548t-5p, hsa-miR-7107-5p, hsa-miR-675-5p, hsa-miR-6854-3p, hsa-miR-34b-5p, hsa-miR-181a-2-3p, hsa-miR-6859-3p, hsa-miR-1273h-5p, hsa-miR-7704, hsa-miR-362-3p, hsa-miR-655-3p,
hsa-miR-15a-5p, hsa-miR-6846-3p, hsa-miR-6780b-5p, hsa-miR-183-5p, hsa-miR-7-5p, hsa-miR-574-5p, hsa-miR-4251, hsa-miR-4279, hsa-miR-6731-5p, hsa-miR-4659b-3p, hsa-miR-5089-5p, hsa-miR-6789-3p, hsa-miR-4762-5p, hsa-miR-5089-3p, hsa-miR-4441, hsa-miR-15b-5p, hsa-miR-148a-3p, hsa-miR-3064-3p, hsa-miR-4718, hsa-miR-6501-5p, hsa-miR-4533, hsa-miR-7-1-3p, hsa-miR-512-5p, hsa-miR-26b-5p, hsa-miR-6509-3p,
hsa-miR-148a-5p, hsa-miR-4728-5p, hsa-miR-4756-5p, hsa-miR-519a-3p, hsa-miR-3173-3p, hsa-miR-4711-3p, hsa-miR-6720-5p, hsa-miR-5681b, hsa-miR-6511b-3p, hsa-miR-339-3p, hsa-miR-200b-3p, hsa-miR-585-5p, hsa-miR-892a, hsa-miR-6883-5p, hsa-miR-103a-3p, hsa-miR-6508-3p, hsa-miR-6853-5p, hsa-miR-7843-3p, hsa-miR-30c-2-3p, hsa-miR-2682-3p, hsa-miR-1255a, hsa-miR-4493, hsa-miR-661, hsa-miR-3921, hsa-miR-939-5p,
hsa-miR-429, hsa-miR-4252, hsa-miR-499a-3p, hsa-miR-6875-3p, hsa-miR-23a-5p, hsa-miR-4426, hsa-miR-6885-5p, hsa-miR-653-5p, hsa-miR-3658, hsa-miR-495-3p, hsa-miR-138-5p, hsa-miR-1282, hsa-miR-892b, hsa-miR-24-3p, hsa-miR-6895-5p, hsa-miR-631, hsa-miR-331-3p, hsa-miR-1281, hsa-miR-4534, hsa-let-7g-5p, hsa-miR-4500, hsa-miR-320e, hsa-miR-520d-3p, hsa-miR-4739, hsa-miR-4689,
hsa-miR-4524a-3p, hsa-miR-590-5p, hsa-miR-378h, hsa-miR-134-5p, hsa-miR-6829-3p, hsa-miR-7160-5p, hsa-miR-3199, hsa-miR-6893-5p, hsa-miR-4465, hsa-miR-103b, hsa-miR-25-5p, hsa-miR-1225-3p, hsa-miR-4295, hsa-miR-4698, hsa-miR-4469, hsa-miR-4433a-3p, hsa-miR-891a-5p, hsa-miR-328-3p, hsa-miR-3192-5p, hsa-miR-3198, hsa-miR-501-5p, hsa-miR-663a, hsa-miR-200a-3p, hsa-miR-6851-5p, hsa-miR-7150,
hsa-miR-525-5p, hsa-miR-7107-3p, hsa-miR-3163, hsa-miR-6792-3p, hsa-miR-499b-3p, hsa-miR-6893-3p, hsa-miR-498-5p, hsa-miR-1244, hsa-miR-6738-5p, hsa-miR-141-3p, hsa-miR-4720-5p, hsa-miR-105-5p, hsa-miR-23b-3p, hsa-miR-2114-5p, hsa-miR-7151-5p, hsa-miR-3192-3p, hsa-miR-1266-5p, hsa-miR-106b-5p, hsa-miR-424-5p, hsa-miR-186-3p, hsa-miR-6812-3p, hsa-miR-6831-3p, hsa-miR-6838-5p, hsa-miR-7156-3p, hsa-miR-132-3p,
hsa-miR-500a-5p, hsa-miR-643, hsa-miR-29b-1-5p, hsa-miR-6888-5p, hsa-miR-107, hsa-miR-8055, hsa-miR-1253, hsa-miR-338-3p, hsa-miR-1307-3p, hsa-miR-5010-5p, hsa-miR-6836-3p, hsa-miR-4690-3p, hsa-miR-627-5p, hsa-miR-626, hsa-miR-3162-3p, hsa-miR-216a-5p, hsa-miR-2681-5p, hsa-miR-6126, hsa-miR-5000-5p, hsa-miR-6770-5p, hsa-miR-184, hsa-miR-3671, hsa-miR-5572, hsa-miR-378c, hsa-miR-5196-5p,
hsa-miR-5688, hsa-miR-583, hsa-miR-324-3p, hsa-miR-3666, hsa-miR-3154, hsa-miR-4795-5p, hsa-miR-660-3p, hsa-miR-3191-3p, hsa-miR-6814-5p, hsa-miR-4678, hsa-miR-3157-3p, hsa-miR-4659a-3p, hsa-miR-519e-5p, hsa-miR-340-5p, hsa-miR-6769b-3p, hsa-miR-181a-5p, hsa-miR-154-5p, hsa-miR-3065-3p, hsa-miR-6826-3p, hsa-miR-4260, hsa-miR-4485-5p, hsa-miR-6787-3p, hsa-miR-6130, hsa-miR-126-3p, hsa-miR-1268b,
hsa-miR-1587, hsa-miR-3180-5p, hsa-miR-513a-5p, hsa-miR-4726-5p, hsa-miR-5696, hsa-miR-96-5p, hsa-miR-5581-3p, hsa-miR-374c-5p, hsa-miR-185-3p, hsa-miR-6734-5p, hsa-miR-6809-3p, hsa-miR-627-3p, hsa-miR-6722-5p, hsa-miR-576-5p, hsa-miR-8052, hsa-miR-1297, hsa-miR-4694-3p, hsa-miR-218-5p, hsa-miR-6813-5p, hsa-miR-6729-5p, hsa-miR-942-5p, hsa-miR-655-5p, hsa-miR-4736, hsa-miR-216a-3p, hsa-miR-28-5p,
hsa-miR-4454, hsa-miR-4640-5p, hsa-miR-7162-3p, hsa-miR-6718-5p, hsa-miR-200c-3p, hsa-miR-6833-3p, hsa-miR-3177-5p, hsa-miR-199a-3p, hsa-miR-1914-3p, hsa-miR-449c-5p, hsa-miR-135b-5p, hsa-miR-1303, hsa-miR-21-5p, hsa-miR-4722-5p, hsa-miR-619-5p, hsa-miR-19a-3p, hsa-miR-4776-3p, hsa-miR-4741, hsa-miR-764, hsa-miR-2276-3p, hsa-miR-29a-5p, hsa-miR-106a-5p, hsa-let-7f-5p, hsa-miR-6877-3p, hsa-miR-3929,
hsa-miR-4271, hsa-miR-1200, hsa-miR-6134, hsa-miR-593-3p, hsa-miR-6741-3p, hsa-miR-3615, hsa-miR-214-3p, hsa-miR-124-3p, hsa-miR-520d-5p, hsa-miR-5001-5p, hsa-miR-4724-5p, hsa-miR-6124, hsa-miR-4667-3p, hsa-miR-329-3p, hsa-miR-6785-5p, hsa-miR-6726-5p, hsa-miR-335-3p, hsa-miR-5589-3p, hsa-miR-4518, hsa-miR-6773-3p, hsa-miR-6841-5p, hsa-miR-148b-3p, hsa-miR-4287, hsa-miR-3191-5p, hsa-miR-4635,
hsa-miR-140-5p, hsa-miR-6890-3p, hsa-miR-6864-3p, hsa-miR-500a-3p, hsa-miR-1304-5p, hsa-miR-340-3p, hsa-miR-3679-3p, hsa-miR-7159-3p, hsa-miR-3160-3p, hsa-miR-1183, hsa-miR-6748-5p, hsa-miR-4275, hsa-miR-302f, hsa-miR-4261, hsa-miR-3667-3p, hsa-miR-1267, hsa-miR-10a-5p, hsa-miR-26a-5p, hsa-miR-514b-5p, hsa-miR-4775, hsa-miR-30e-3p, hsa-miR-8085, hsa-miR-4447, hsa-miR-378i, hsa-miR-4747-5p,
hsa-miR-365a-5p, hsa-miR-4673, hsa-miR-4731-5p, hsa-miR-3144-5p, hsa-miR-27a-3p, hsa-miR-196a-5p, hsa-miR-5194, hsa-miR-5692a, hsa-miR-412-3p, hsa-miR-5586-5p, hsa-miR-5698, hsa-miR-1306-5p, hsa-miR-7515, hsa-miR-384, hsa-miR-568, hsa-miR-3927-3p, hsa-miR-7158-3p, hsa-miR-92b-3p, hsa-miR-1250-3p, hsa-miR-30c-5p, hsa-miR-504-3p, hsa-miR-3150a-3p, hsa-miR-450a-5p, hsa-miR-1909-3p, hsa-miR-363-5p,
hsa-miR-4695-3p, hsa-miR-197-3p, hsa-miR-153-5p, hsa-miR-6807-5p, hsa-miR-3978, hsa-miR-4799-3p, hsa-miR-590-3p, hsa-miR-375-3p, hsa-miR-18a-5p, hsa-miR-139-5p, hsa-miR-654-3p, hsa-miR-6503-5p, hsa-miR-20a-5p, hsa-miR-4733-3p, hsa-miR-6868-3p, hsa-miR-4768-5p, hsa-miR-27b-3p, hsa-miR-29c-3p, hsa-miR-651-3p, hsa-miR-20b-5p, hsa-miR-3620-5p, hsa-miR-378g, hsa-miR-3928-5p, hsa-miR-1233-3p, hsa-miR-4797-5p,
hsa-miR-3150b-3p, hsa-miR-6511a-5p, hsa-miR-6083, hsa-miR-3691-3p, hsa-miR-4633-5p, hsa-miR-101-5p, hsa-miR-4527, hsa-miR-1236-3p, hsa-miR-361-3p, hsa-miR-6777-3p, hsa-miR-3681-3p, hsa-miR-490-3p, hsa-miR-4647, hsa-miR-519c-3p, hsa-miR-4999-5p, hsa-miR-30d-5p, hsa-miR-449a, hsa-miR-6894-5p, hsa-miR-423-5p, hsa-miR-532-3p, hsa-miR-5006-3p, hsa-miR-5190, hsa-miR-6845-3p, hsa-miR-3135a, hsa-miR-6077,
hsa-miR-1226-3p, hsa-miR-5703, hsa-miR-668-3p, hsa-miR-328-5p, hsa-miR-3714, hsa-miR-4524a-5p, hsa-miR-187-5p, hsa-miR-3685, hsa-miR-6883-3p, hsa-miR-450a-1-3p
